GTPases
Homo sapiens, HGNC gene groups

The group represents genes encoding enzymes of the class 3.6.5.-, hydrolases that act of GTP.

Identifier: HGNC group 3565
Child terms with annotated genes: Ras small GTPase superfamily (165); GPN-loop GTPases (GPN) (3); GTPases, IMAP (GIMAP) (8); ROCO family (ROCO) (4); G protein subunits alpha (GNA) (16); Dynamin superfamily (19); Translational GTPases (19); Signal recognition particle GTPases (3); Zn regulated GTPase metalloprotein activator 1 family (ZNG1) (5); Tubulin beta family (TUBB) (11)

Ras small GTPase superfamily (165):
RRAS2, RAB6A, RHOG, SAR1B, RAB27A, RAB22A, DIRAS3, RAB4A, RAB6B, ARL6, RAB11A, RAB33A, RAB4B, RAB3C, ARL5B, RHOD, RRAGC, RAB28, RHOF, DIRAS1, HRAS, ARL15, RHEBL1, ARL9, RAB1C,
RHEB, RAB43, RASL12, RAB25, RHOQ, ARL16, RAB40A, RHOA, NRAS, ARF6, RAB9A, CDC42, REM1, RAB32, REM2, RND1, RAB11B, RAB19, ARF4, RAB40B, KRAS, ARF5, RAB44, RABL6, RAB10,
RIT1, RAP1B, RHOBTB1, CRACR2A, RAB12, RASL11B, RAB13, ARL5C, ARF3, RAB40C, ARL8B, RAB1B, ARL13B, RAB33B, RAC2, RAB35, RAB42, IFT22, RHOB, RALA, ARL2, RRAGA, RAC3, RAB31, RAB20,
RAB5C, RERGL, RAB24, ARL4D, RHOT1, RRAGB, MRAS, RAB30, RHOC, RAB8B, NKIRAS2, ARL4A, ARL8A, RHOT2, RALB, RAB39B, RHOU, RAB9B, RAB29, RND3, ARL3, RAP1A, RND2, ERAS, RAB34,
RAB26, RAB6C, SAR1A, RAB2B, ARL14, RASD2, RABL2A, RAB36, RAB3B, RHOBTB2, RASL10A, RAB38, ARL17A, NKIRAS1, RAP2A, RAB15, RABL3, TRIM23, ARL17B, RAC1, RRAS, RAB3D, RAB18, RRAGD, RAB39A,
ARL5A, RAB37, ARFRP1, IFT27, RAB5B, RAP2C, RAB7B, DIRAS2, RAB17, ARL11, RAB14, RASL10B, GEM, RAB3A, RHOV, RAB7A, RAP2B, RAB21, RASEF, RASL11A, RAB8A, RAB6D, RAB41, RHOH, RIT2,
RERG, ARL10, RAB27B, ARL13A, RAN, RAB5A, RAB2A, ARL1, RAB23, RRAD, RAB1A, ARL4C, RABL2B, ARF1, RHOJ

GPN-loop GTPases (GPN) (3):
GPN1, GPN2, GPN3

GTPases, IMAP (GIMAP) (8):
- GIMAP5 (GTPase, IMAP family member 5)
- GIMAP2 (GTPase, IMAP family member 2)
- GIMAP7 (GTPase, IMAP family member 7)
- GIMAP8 (GTPase, IMAP family member 8)
- GIMAP3P (GTPase, IMAP family member 3 pseudogene)
- GIMAP4 (GTPase, IMAP family member 4)
- GIMAP1 (GTPase, IMAP family member 1)
- GIMAP6 (GTPase, IMAP family member 6)

ROCO family (ROCO) (4):
LRRK1, DAPK1, LRRK2, MFHAS1

G protein subunits alpha (GNA) (16):
GNAT3, GNAS, GNA13, GNA11, GNAI3, GNAL, GNAI1, GNA15, GNAO1, GNAT1, GNAQ, GNAI2, GNA14, GNAT2, GNA12, GNAZ

Dynamin superfamily (19):
- ATL1 (atlastin GTPase 1)
- ATL2 (atlastin GTPase 2)
- ATL3 (atlastin GTPase 3)
- DNM1 (dynamin 1)
- DNM1L (dynamin 1L)
- DNM2 (dynamin 2)
- DNM3 (dynamin 3)
- GBP1 (guanylate binding protein 1)
- GBP2 (guanylate binding protein 2)
- GBP3 (guanylate binding protein 3)
- GBP4 (guanylate binding protein 4)
- GBP5 (guanylate binding protein 5)
- GBP6 (guanylate binding protein family member 6)
- GBP7 (guanylate binding protein 7)
- MFN1 (mitofusin 1)
- MFN2 (mitofusin 2)
- MX1 (MX dynamin like GTPase 1)
- MX2 (MX dynamin like GTPase 2)
- OPA1 (OPA1 mitochondrial dynamin like GTPase)

Translational GTPases (19):
- EIF5B (eukaryotic translation initiation factor 5B)
- MTIF2 (mitochondrial translational initiation factor 2)
- EFL1 (elongation factor like GTPase 1)
- HBS1L (HBS1 like translational GTPase)
- EIF2S3B (eukaryotic translation initiation factor 2 subunit gamma B)
- GUF1 (GTP binding elongation factor GUF1)
- EIF2S3 (eukaryotic translation initiation factor 2 subunit gamma)
- GSPT1 (G1 to S phase transition 1)
- GSPT2 (G1 to S phase transition 2)
- GTPBP1 (GTP binding protein 1)
- EEFSEC (eukaryotic elongation factor, selenocysteine-tRNA specific)
- EEF2 (eukaryotic translation elongation factor 2)
- TUFM (Tu translation elongation factor, mitochondrial)
- EFTUD2 (elongation factor Tu GTP binding domain containing 2)
- GFM2 (GTP dependent ribosome recycling factor mitochondrial GFM2)
- GFM1 (G elongation factor mitochondrial 1)
- EEF1A1 (eukaryotic translation elongation factor 1 alpha 1)
- GTPBP2 (GTP binding protein 2)
- EEF1A2 (eukaryotic translation elongation factor 1 alpha 2)

Signal recognition particle GTPases (3):
SRP54, SRPRA, SRPRB

Zn regulated GTPase metalloprotein activator 1 family (ZNG1) (5):
- ZNG1A (Zn regulated GTPase metalloprotein activator 1A)
- ZNG1B (Zn regulated GTPase metalloprotein activator 1B)
- ZNG1C (Zn regulated GTPase metalloprotein activator 1C)
- ZNG1DP (Zn regulated GTPase metalloprotein activator 1D, pseudogene)
- ZNG1E (Zn regulated GTPase metalloprotein activator 1E)

Tubulin beta family (TUBB) (11):
- TUBB (tubulin beta class I)
- TUBB1 (tubulin beta 1 class VI)
- TUBB2A (tubulin beta 2A class IIa)
- TUBB2B (tubulin beta 2B class IIb)
- TUBB3 (tubulin beta 3 class III)
- TUBB4A (tubulin beta 4A class IVa)
- TUBB4B (tubulin beta 4B class IVb)
- TUBB6 (tubulin beta 6 class V)
- TUBB7P (tubulin beta 7 pseudogene)
- TUBB8 (tubulin beta 8 class VIII)
- TUBB8B (tubulin beta 8B)
